ABC-type vitamin B12 transporter activity
Caenorhabditis elegans, Gene Ontology annotations

Enables the transfer of a solute or solutes from one side of a membrane to the other according to the reaction: vitamin B12(out) + ATP + H2O = ADP + an vitamin B12(in) + H+ + phosphate. Vitamin B12 is alkylcob(III)alamin.

Identifier: GO:0015420
Synonyms: ATP-dependent vitamin B12 transmembrane transporter activity; ATPase-coupled cobalamin transmembrane transporter activity; cobalamin ABC transporter; vitamin B12 ABC transporter activity
Parent terms: is a vitamin transmembrane transporter activity; is a ABC-type transporter activity
Aspect: molecular function
Evidence codes: IMP mutant phenotype

Genes annotated directly (1):
- mrp-5 (Multidrug resistance-associated protein 5): enables, IMP PMID:29562169
